Organism: Caenorhabditis elegans
Source: WormEnrichr library GO Molecular Function AutoRIF
Set type: genes linked to the term through PubMed papers that mention both

Genes (10):
acox-1.1, acox-1.2, acs-1, acs-2, daf-22, fat-6, fat-7, klf-3, nhr-64, sbp-1

Gene set: acyl-CoA oxidase activity (GO:0003997)
